CNGA4 (Homo sapiens): relations recorded in curated interaction databases

CNGA4 interacts with AMFR (BioGRID) [PMID 33961781]; ATP1A2 (BioGRID) [PMID 33961781]; BLOC1S4 (BioGRID) [PMID 33961781]; BRK1 (BioGRID) [PMID 33961781]; C1orf43 (BioGRID) [PMID 33961781]; CCDC22 (BioGRID) [PMID 33961781]; CEP44 (BioGRID) [PMID 33961781]; CLCN3 (BioGRID) [PMID 33961781]; COMMD1 (BioGRID) [PMID 33961781]; COMMD2 (BioGRID) [PMID 33961781]; COMMD3 (BioGRID) [PMID 33961781]; COMMD8 (BioGRID) [PMID 33961781]; CORO1A (BioGRID) [PMID 33961781]; DNAJB12 (BioGRID) [PMID 33961781]; DNAJC18 (BioGRID) [PMID 33961781]; ERMP1 (BioGRID) [PMID 33961781]; GHDC (BioGRID) [PMID 33961781]; GRAMD1A (BioGRID) [PMID 33961781]; HOOK2 (BioGRID) [PMID 33961781]; IFT57 (BioGRID) [PMID 33961781]; ITPR3 (BioGRID) [PMID 33961781]; LRRC8A (BioGRID) [PMID 33961781]; MINDY1 (BioGRID) [PMID 33961781]; NPC1 (BioGRID) [PMID 33961781]; OSBPL8 (BioGRID) [PMID 33961781].
CNGA4 interacts with PIGO (BioGRID) [PMID 33961781]; PKD2 (BioGRID) [PMID 33961781]; POC1A (BioGRID) [PMID 33961781]; POMT2 (BioGRID) [PMID 33961781]; SCARB1 (BioGRID) [PMID 33961781]; SGF29 (BioGRID) [PMID 33961781]; SLC12A2 (BioGRID) [PMID 33961781]; SNAP29 (BioGRID) [PMID 33961781]; SNAPIN (BioGRID) [PMID 33961781]; TMX2 (BioGRID) [PMID 33961781]; TRPM4 (BioGRID) [PMID 33961781]; UBAC2 (BioGRID) [PMID 33961781]; UFD1 (BioGRID) [PMID 33961781]; WASF2 (BioGRID) [PMID 33961781].